OE19
Homo sapiens, Harmonizome dataset Sanger Dependency Map Cancer Cell Line Proteomics

cell line derived from Esophageal Carcinoma Tumour (Cell Model Passports, SIDM00479)

Link: https://cellmodelpassports.sanger.ac.uk/passports/SIDM00479
Set type: cell line
Association: gene-cell line associations by differential expression of genes across cell lines
Measurement: protein expression by mass spectrometry

Higher abundance (99):
BPIFA1, TRPM4, MUC1, TESC, VSIG2, POLR1D, SLC27A4, ERBB2, RAB30, CCDC71, PIP, SHB, SAP130, SEC16A, DACH1, AGR2, PAK1, SUCLG1, QSOX1, NT5C2, SUCLG2, PARVA, CNPY3, KDF1, AFG3L2,
ZNF598, NCS1, HIP1R, APOA1, NUDT16, GDA, MIEN1, VAPA, AARS2, KRT77, UGT1A6, AIM2, DNPH1, GMDS, EHHADH, ATP1A1, ABCC3, UBE2Q1, GSK3A, TACC1, GRB7, NEO1, SETD1A, STXBP5, CANT1,
ALDH3A1, ATP4A, ACBD5, AP1B1, GLDC, TST, MGST2, NUDT8, HDHD3, ETHE1, ALDH3A2, DSC2, RSRC2, POLR1C, ACO2, ATP1B1, MCEE, RALBP1, HSDL2, CST3, MIA3, TBCD, EPN3, MUC5B, RAF1,
TENM3, RNF31, TXLNG, C6orf132, ALDH1B1, SUCLA2, DNAAF5, AFF1, KLC4, NAPG, CLYBL, ACAA1, CDH17, OAS1, NECTIN3, CIB1, ALG5, SLC12A2, B3GNT3, AKAP1, GAK, POF1B, FKBP11, MYO18A

Lower abundance (100):
GTF2A2 ZFP91 MPO ARSB SHOC2 PPM1F RNA5SP422 CCDC85C MDC1 NUDCD2 LOC101927523 POLR2G PGM1 BZW1 EZH2 DMAP1 UBE2O MYO1B AP2A2 RDH11 PPIL1 DHRS11 CHMP6 DBN1 HMGCS1
NLN PRIM1 PPIL2 RFX5 AAGAB IPO9 KIF15 AGK TTC9C TMEM33 LAMB2 C11orf68 RECQL5 CCDC97 HOOK3 SLC27A1 RAI14 PRPS2 LOC101929355 GEMIN4 C1orf122 SMTN GTF3C1 P4HA1 TRIM23
NUP85 EXOSC1 MARS2 TAPBP CD44 MBTD1 RABEP1 PDCL INSR BTNL8 MNDA PGP TRAPPC6B MTHFS CHD1 DEF6 IFT27 QTRT1 LMF2 NSMCE2 NUF2 HLA-H GNAS GTF3C3 MIOS
CDKN2AIP MAP2K1 DDX39B RPL15P19 OR4K3 UBE2Z NCAPG ZC3HAV1 ARHGAP30 MMAB TAOK1 CWC27 DCUN1D5 ANK1 SMC5 CABP7 NUB1 DHCR24 GEMIN8 AXL AVL9 TRMT5 NUP133 AP3M1 ISOC1
